Organism: Homo sapiens
Source: Enrichr library Orphanet Augmented 2021
Set type: genes associated with a disease
Resource: http://www.orphadata.org/

Genes (101):
ALYREF ARMC6 ATAD3A BOP1 CCDC137 CCDC86 CEP131 CHTF18 CLUH CPSF1 CTU2 DDX49 DDX54 DHX37 DNAAF5 DOHH DUS3L DVL1 DYNC2I2 EIF3B EIF4G1 EIF5A FAAP100 FARSA FBXL6
GPS1 H2AX HGH1 HRAS HSPBP1 IFRD2 INTS1 IPO4 KLHL17 LMNB2 LONP1 LRFN4 LRRC45 MLST8 MRPL12 MRPL4 MRPS2 MRPS34 MYBBP1A NCLN NELFB NOC2L NOC4L NPM3 PDF
PES1 POLD1 POLD2 POLRMT PPAN PPP1R14B PRPF19 PRPF31 PSMD3 PTBP1 PTGES2 PUSL1 RANGAP1 RCC1L RECQL4 RPUSD1 RRP9 RUVBL2 SAC3D1 SARS2 SCRIB SLC25A10 SLC33A2 SLC4A2 SLC52A2
SLX9 SMPD4 SNAPC4 SPINDOC SRRT TBL3 TEDC2 TELO2 THAP4 THOP1 TIMM44 TMEM201 TOMM40 TRAF7 TRIM28 TTLL12 TUFM U2AF2 USP5 VARS1 WDR18 WDR24 WDR5 ZMYND19 ZNF282
ZNF598

Gene set: Ocular anomalies-axonal neuropathy-developmental delay syndrome ORPHA:496790
